# BIOCARTA_ACETAMINOPHEN_PATHWAY

Organism: Homo sapiens
Source: MSigDB 2026.2.Hs, BioCarta pathways

Mechanism of Acetaminophen Activity and Toxicity

Members (5):
CYP1A2, CYP2E1, NR1I3, PTGS1, PTGS2
